Organism: Nakaseomyces glabratus CBS 138
Source: Gene Ontology annotations
Aspect: biological process
Evidence codes: ISO sequence orthology

Genes annotated directly (2):
- PEX14 (Pex14p): acts upstream of or within, ISO PMID:16978390
- PEX5 (Pex5p): acts upstream of or within, ISO PMID:16978390

GO term: protein import into peroxisome matrix, docking
The process in which a complex formed of a peroxisome targeting sequence (PTS) receptor bound to a PTS-bearing protein docks with translocation machinery in the peroxisomal membrane.
Identifier: GO:0016560
Synonyms: peroxisome matrix protein import, docking; protein docking during peroxisome matrix protein import; protein docking during protein import into peroxisome matrix; protein docking during protein transport into peroxisome matrix; protein transport into peroxisome matrix, docking
Parent terms: is a intracellular protein localization; part of protein import into peroxisome matrix
